GW697465A
Homo sapiens, Probes & Drugs

Targets (4):
- ILK (integrin linked kinase): inhibitor; biochemical pActivity 5.65
- TEK (TEK receptor tyrosine kinase): biochemical pActivity 8.2; cellular pActivity 8.0
- KDR (kinase insert domain receptor): biochemical pActivity 8.48
- HSP90B1 (heat shock protein 90 beta family member 1): inhibitor; biochemical pActivity 5.91
